habenula development
Mus musculus, Gene Ontology annotations

The progression of the habenula over time from its initial formation until its mature state. The habenula is the group of nuclei that makes up the stalk of the pineal gland.

Identifier: GO:0021986
Parent terms: is a animal gross anatomical part developmental process; part of epithalamus development
Aspect: biological process
Evidence codes: IMP mutant phenotype

Genes annotated directly (3):
- Pou4f1 (POU domain, class 4, transcription factor 1): acts upstream of or within, IMP (results in development of habenula) PMID:19906978
- Pax6 (paired box 6): acts upstream of or within, IMP PMID:24528677
- Nr4a2 (nuclear receptor subfamily 4, group A, member 2): acts upstream of or within, IMP (results in development of habenula) PMID:19906978
